Organism: Mus musculus
Source: CellMarker 2.0
Tissue: Molar
Condition: normal

Marker genes (3):
- Mrc1 (mannose receptor, C type 1): experiment (PMID 35185928)
- Il10 (interleukin 10): experiment (PMID 35185928)
- Chil3 (chitinase-like 3): experiment (PMID 35185928)

Cell type: Anti-inflammatory macrophage, Molar
Papers: CCR2 + Macrophages Promote Orthodontic Tooth Movement and Alveolar Bone Remodeling. Frontiers in immunology 2022 (PMID 35185928)
